Disease: congenital muscular dystrophy
Species: Rattus norvegicus
Database: Alliance of Genome Resources disease annotations
Description: A muscular dystrophy that is characterized by diminished muscle tone (hypotonia), progressive muscle weakness and degeneration (atrophy), abnormally fixed joints, spinal rigidity, and delays in reaching motor milestones such as sitting or standing unassisted.
Identifier: DOID:0050557
Synonyms: CMD
Parent terms: is a physical disorder; is a muscular dystrophy
Child terms with annotated genes: Walker-Warburg syndrome (15); congenital muscular dystrophy with rapid progression (1); congenital muscular dystrophy with cataracts and intellectual disability (1); megaconial type congenital muscular dystrophy (1); rigid spine muscular dystrophy 1 (1); congenital merosin-deficient muscular dystrophy 1A (1); congenital muscular dystrophy due to integrin alpha-7 deficiency (1); congenital muscular dystrophy due to LMNA mutation (3); congenital myasthenic syndrome 10 (1); muscular dystrophy-dystroglycanopathy (16); Collagen VI-related Myopathy (4)
Evidence codes: IEA electronic annotation

Associated genes (6):
- Dync1h1 (dynein cytoplasmic 1 heavy chain 1): implicated via orthology, IEA based on DYN1 (Sce)
- Lmnb2 (lamin B2): implicated via orthology, IEA based on lmn-1 (Cel)
- Lmna (lamin A/C): implicated via orthology, IEA based on lmn-1 (Cel)
- Gosr2 (golgi SNAP receptor complex member 2): implicated via orthology, IEA based on GOSR2 (Hsa)
- Col6a3 (collagen type VI alpha 3 chain): implicated via orthology, IEA based on Col6a3 (Mmu)
- Lmnb1 (lamin B1): implicated via orthology, IEA based on lmn-1 (Cel)

Further genes annotated to more specific terms (26):
- B3galnt2 (beta-1,3-N-acetylgalactosaminyltransferase 2)
- B4gat1 (beta-1,4-glucuronyltransferase 1)
- Bet1 (Bet1 golgi vesicular membrane trafficking protein)
- Chkb (choline kinase beta)
- Col12a1 (collagen type XII alpha 1 chain)
- Col4a1 (collagen type IV alpha 1 chain)
- Col6a1 (collagen type VI alpha 1 chain)
- Col6a2 (collagen type VI alpha 2 chain)
- Crppa (CDP-L-ribitol pyrophosphorylase A)
- Dag1 (dystroglycan 1)
- Dok7 (docking protein 7)
- Dpm3 (dolichyl-phosphate mannosyltransferase subunit 3, regulatory)
- Fkrp (fukutin related protein)
- Fktn (fukutin)
- Gmppb (GDP-mannose pyrophosphorylase B)
- Inpp5k (inositol polyphosphate-5-phosphatase K)
- Itga7 (integrin subunit alpha 7)
- Lama2 (laminin subunit alpha 2)
- Large1 (LARGE xylosyl- and glucuronyltransferase 1)
- Pomgnt1 (protein O-linked mannose N-acetylglucosaminyltransferase 1 (beta 1,2-))
- Pomgnt2 (protein O-linked mannose N-acetylglucosaminyltransferase 2 (beta 1,4-))
- Pomk (protein-O-mannose kinase)
- Pomt1 (protein-O-mannosyltransferase 1)
- Pomt2 (protein-O-mannosyltransferase 2)
- Rxylt1 (ribitol xylosyltransferase 1)
- Selenon (selenoprotein N)
